ZEARALENONE
Homo sapiens, Probes & Drugs

Targets (17):
- ALDH1A1 (aldehyde dehydrogenase 1 family member A1): biochemical pActivity 4.85
- ALOX15 (arachidonate 15-lipoxygenase): biochemical pActivity 4.5
- CYP3A4 (cytochrome P450 family 3 subfamily A member 4): biochemical pActivity 6.45
- ESR2 (estrogen receptor 2): biochemical pActivity 6.96
- GAA (alpha glucosidase): biochemical pActivity 4.3
- HPGD (15-hydroxyprostaglandin dehydrogenase): biochemical pActivity 4.95
- HSD17B10 (hydroxysteroid 17-beta dehydrogenase 10): biochemical pActivity 4.45
- HSP90AA1 (heat shock protein 90 alpha family class A member 1): biochemical pActivity 5.62
- HSP90AB1 (heat shock protein 90 alpha family class B member 1): biochemical pActivity 5.62
- LEF: biochemical pActivity 4.8
- LMNA (lamin A/C): biochemical pActivity 4.75
- MAPK1 (mitogen-activated protein kinase 1): biochemical pActivity 4.4
- OLR1 (oxidized low density lipoprotein receptor 1): biochemical pActivity 4.29
- PTK2B (protein tyrosine kinase 2 beta): biochemical pActivity 5.16
- RORC (RAR related orphan receptor C): biochemical pActivity 4.47
- TSHR (thyroid stimulating hormone receptor): biochemical pActivity 4.6
- TSPO (translocator protein): biochemical pActivity 6.3
